# Early Cellular Replicative Senescence MP:0008008

Organism: Mus musculus
Source: Enrichr library MGI Mammalian Phenotype Level 4 2024
Set type: genes associated with a phenotype
Resource: http://www.informatics.jax.org/

Genes (54):
- Ggct (gamma-glutamyl cyclotransferase)
- Fanci (Fanconi anemia, complementation group I)
- Rad9b (RAD9 checkpoint clamp component B)
- Pa2g4 (proliferation-associated 2G4)
- Cpne7 (copine VII)
- Kdm5a (lysine demethylase 5A)
- Bmi1 (Bmi1 proto-oncogene, polycomb ring finger)
- Trim27 (tripartite motif-containing 27)
- Prmt6 (protein arginine N-methyltransferase 6)
- Hat1 (histone aminotransferase 1)
- Tert (telomerase reverse transcriptase)
- Clpp (caseinolytic mitochondrial matrix peptidase proteolytic subunit)
- Ctc1 (CTS telomere maintenance complex component 1)
- Kmt2a (lysine (K)-specific methyltransferase 2A)
- Babam2 (BRISC and BRCA1 A complex member 2)
- Atr (ataxia telangiectasia and Rad3 related)
- Bub1 (BUB1, mitotic checkpoint serine/threonine kinase)
- Mcm9 (minichromosome maintenance 9 homologous recombination repair factor)
- Ercc6l (excision repair cross-complementing rodent repair deficiency complementation group 6 like)
- Ppp1r13l (protein phosphatase 1, regulatory subunit 13 like)
- Usp4 (ubiquitin specific peptidase 4)
- Bub1b (BUB1B, mitotic checkpoint serine/threonine kinase)
- Eloa (elongin A)
- Patz1 (POZ (BTB) and AT hook containing zinc finger 1)
- Prmt7 (protein arginine N-methyltransferase 7)
- Scmh1 (Scm polycomb group homolog 1)
- Ercc1 (excision repair cross-complementing rodent repair deficiency, complementation group 1)
- Terf1 (telomeric repeat binding factor 1)
- Zfp277 (zinc finger protein 277)
- Zcchc17 (zinc finger, CCHC domain containing 17)
- Sirt6 (sirtuin 6)
- Brca1 (breast cancer 1, early onset)
- Oga (O-GlcNAcase)
- Fxn (frataxin)
- Ncoa4 (nuclear receptor coactivator 4)
- Xrcc6 (X-ray repair cross complementing 6)
- Brip1 (BRCA1 interacting protein C-terminal helicase 1)
- Cul7 (cullin 7)
- Gins3 (GINS complex subunit 3)
- Mettl15 (methyltransferase like 15)
- Gnl3 (guanine nucleotide binding protein nucleolar 3)
- Ybx1 (Y box protein 1)
- Phc2 (polyhomeotic 2)
- TP63
- Atmin (ATM interactor)
- Ubc (ubiquitin C)
- Brca2 (breast cancer 2, early onset)
- Skil (SKI-like proto-oncogene)
- Cdk5rap2 (CDK5 regulatory subunit associated protein 2)
- Ewsr1 (Ewing sarcoma breakpoint region 1)
- Cks1b (CDC28 protein kinase 1b)
- Rtel1 (regulator of telomere elongation helicase 1)
- Cdc14b (CDC14 cell division cycle 14B)
- Ep300 (E1A binding protein p300)
